Organism: Rattus norvegicus
Source: Alliance of Genome Resources disease annotations
Evidence codes: IEA electronic annotation

Associated genes (4):
- Ciita: implicated via orthology, IEA based on CIITA (Hsa), Ciita (Mmu); IEA based on CIITA (Hsa)
- Rfx5 (regulatory factor X5): implicated via orthology, IEA based on RFX5 (Hsa)
- Rfxank (regulatory factor X-associated ankyrin-containing protein): implicated via orthology, IEA based on RFXANK (Hsa)
- Rfxap (regulatory factor X-associated protein): implicated via orthology, IEA based on RFXAP (Hsa)

Disease: MHC class II deficiency
A severe combined immunodeficiency that is characterized by deficiency of MHC class II molecules that causes lack of immune protection against bacteria, viruses, and fungi and thus causes early death in childhood, and has material basis in autosomal recessive inheritance of mutation in the CIITA, RFX5, RFXANK, and RFXAP genes.
Identifier: DOID:5812
Synonyms: BLS
Parent terms: is a severe combined immunodeficiency
